Organism: Homo sapiens
Source: ChEA3 tissue library, breast
Content: genes co-expressed with the factor in samples of this tissue

Co-expressed genes (300):
ZNF510 TEX10 POLQ ZNF624 LRRC58 BRCA2 ERCC6L2 SOCS4 OTULIN GNAI3 RBM12B XPO4 NCBP1 LIN54 RNGTT ZNF484 CEP78 ZNF280C VMA21 PPP4R2 SBNO1 ARL5B ZZZ3 SUV39H2 ZNF260
FANCM ZNF845 RC3H2 ZBTB24 ZDHHC20 SIX4 MGA RAD54B CPSF2 BLM G3BP1 ZFP1 RLIM PANK1 HAUS6 USP37 ZBED6 MSH6 RANBP17 RIF1 ZMYM1 RBAK DNA2 DDX20 H4C5
PRKDC ZNF627 ELK4 NRAS FAM171B TTF2 FANCD2 CCDC138 PPAT THUMPD3 INTS2 HELLS APC RFWD3 WDR3 GINS1 G2E3 ZBTB11 ALG10 DDX6 ZNF184 DYRK2 ZNF594 RGPD8 NAA25
CBX5 MIB1 PALB2 WDR43 RBM27 RMP64 MPHOSPH9 STYX MTND4P15 ICE1 OTUD6B OBI1 ZNF148 QKI ATP11C CCNT1 PHLPP2 NUCKS1 ZNF451 TICRR ZNF614 ZFP90 H1-5 INTS8 WDR36
TOPBP1 CDCA2 ZNF564 CAND1 MIER3 KLHL11 NAA50 RBM15 NANP ZNF180 SLC25A24 NBN ARHGAP12 DBF4 H3C8 USP6NL GEN1 DDX18 KIF14 DPY19L4 SET BTBD7 BRIP1 NUP50 TTK
MED13 H2BC6 ATR C2orf69 ZNF254 SMU1 PHF6 SIKE1 TMED8 ZNF252P ZRANB1 ZBTB33 H2BC10 DHX9 HNRNPLL NUP58 H2AC14 CCDC117 RANBP2 CAMSAP1 DCAF13 GTF3C4 CKAP2 RLF TUBD1
GAN UTP15 RRP1B KLHL23 H2AC21 PDS5A ABHD17B SUPT16H MCM4 CCNJ INTS6 NAA15 KNL1 WAPL SENP1 NUP205 CEP192 WDR47 SF3B3 ZNF761 MATR3 ZBTB35 H3C11 HAPSTR1 NLN
ZBTB6 ATAD2B YME1L1 ZNF778 STAG1 TLK2 ZNF250 STIL SMAD5 NKRF SLC2A3P4 ZNF507 C3orf38 HOMER1 H3C7 RP1-34B20.21 SCAF8 ZNF93 MCM9 CREB1 PUS7 HECTD1 QTRT2 ZNF572 PGAM5
NSD1 ESCO2 AGPAT5 PARG HBS1L ZNF12 SNX5 PRPSAP2 ZNF146 FIGNL1 MAK16 H4C4 ZNF286B GAPVD1 H3C6 RP11-478C6.6 GPSM2 H2AC20 DBR1 WDHD1 NUP153 GMPS SPAST ZNF695 AUNIP
SPECC1 ZNF227 ZNF730 ZNF525 BAGE2 PHTF1 RP5-1107A17.2 VTA1 ZUP1 GDAP2 TAF4B GTF3C3 ZNF420 CHD8 ZNF222 DNAJA1 VIRMA SRSF10 NUP155 HASPIN TMX1 PTBP3 TMX2P1 XPO1 SKA2
GRPEL2 RO60 SRFBP1 MTMR7 CIBAR1 ZNF644 SMARCA5 KLHL28 ASCC3 PABPC4L BAG5 PRELID3B EPC2 ZNF616 ARID2 PMS2 FUBP1 FBXO5 C21orf91 CLOCK RPS6KB1 TGS1 YES1 LSM11 USP1
ZNF732 ALMS1 ZBTB39 VCPIP1 ERI1 HNRNPA1P16 GAS2L3 NUP160 ZNF398 BIRC6 NMD3 TMEM184C TASOR2 ADAM22 KBTBD7 RGS17 LARP4 PARD6B SPIN1 KDM5B ZNF14 C4orf46 TAF2 CNOT7 CTDSPL2

Transcription factor: ZNF286A (zinc finger protein 286A)
